Gene list: MP_ABNORMAL_VOLUMETRIC_BONE_MINERAL_DENSITY
Species: Mus musculus
Database: MSigDB 2026.2.Mm, Mammalian Phenotype Ontology
Description: anomaly of the mineral mass per unit volume of bone, the hard, rigid form of connective tissue constituting most of the skeleton of vertebrates and composed chiefly of calcium salts; this is expressed as the amount of mineral per cubic cm of bone (usually in mgHA/cm^3), with results generated from Quantitative computed tomography (QCT) and other tests
Exact source: MP:0013613

Members (12):
Runx2, Chsy1, Col1a2, Ostf1, Ackr1, Esr2, Scube2, Ghrhr, Lgals3, Fgf23, Rab33b, Esr1
